Organism: Bos taurus
Source: Gene Ontology annotations
Aspect: biological process
Evidence codes: IBA biological aspect of ancestor; IEA electronic annotation; ISS sequence or structural similarity

Genes annotated directly (5):
- SLF2 (SMC5-SMC6 complex localization factor 2): involved in, IBA; IEA
- SLF1 (SMC5-SMC6 complex localization factor 1): involved in, IEA; ISS; IBA
- RHNO1 (RAD9-HUS1-RAD1 interacting nuclear orphan 1): involved in, ISS
- HTATSF1 (HIV-1 Tat specific factor 1): involved in, IBA
- LOC112445002 (HIV Tat-specific factor 1): involved in, IBA

Genes annotated directly: involved in, IEA (6):
MDC1, NBN, SIRT6, TP53BP1, CYREN, RAD17

GO term: protein localization to site of double-strand break
Any process in which a protein is transported to, or maintained at, a region of a chromosome at which a DNA double-strand break has occurred.
Identifier: GO:1990166
Synonyms: protein localisation to site of double-strand break; protein localization to double-strand break site; protein localization to site of DSB
Parent terms: is a protein localization to chromosome
